Organism: Homo sapiens
Source: Enrichr library Rummagene signatures
Set type: gene sets mined from supplementary tables of open-access papers
Resource: https://rummagene.com/

Labelled up (145):
- ACBD5 (acyl-CoA binding domain containing 5)
- ACOT7 (acyl-CoA thioesterase 7)
- ADAMTS19 (ADAM metallopeptidase with thrombospondin type 1 motif 19)
- AEBP2 (AE binding protein 2)
- APBB2 (amyloid beta precursor protein binding family B member 2)
- ARFIP1 (ARF interacting protein 1)
- ARHGAP26 (Rho GTPase activating protein 26)
- ARHGDIA (Rho GDP dissociation inhibitor alpha)
- ARID4A (AT-rich interaction domain 4A)
- ASF1B (anti-silencing function 1B histone chaperone)
- ATF7IP (activating transcription factor 7 interacting protein)
- BAMBI (BMP and activin membrane bound inhibitor)
- BMI1 (BMI1 proto-oncogene, polycomb ring finger)
- BNIP2 (BCL2 interacting protein 2)
- CALM1 (calmodulin 1)
- CALM3 (calmodulin 3)
- CASP3 (caspase 3)
- CCND3 (cyclin D3)
- CD164 (CD164 molecule)
- CD24 (CD24 molecule)
- CD2BP2 (CD2 cytoplasmic tail binding protein 2)
- CDC27 (cell division cycle 27)
- CDH2 (cadherin 2)
- CDK9 (cyclin dependent kinase 9)
- CDYL (chromodomain Y like)
- CENPC (centromere protein C)
- CEP95 (centrosomal protein 95)
- CHSY1 (chondroitin sulfate synthase 1)
- CITED2 (Cbp/p300 interacting transactivator with ED-rich tail 2)
- CLSPN (claspin)
- CLTB (clathrin light chain B)
- COMMD3-BMI1 (COMMD3-BMI1 readthrough)
- CTTNBP2NL (CTTNBP2 N-terminal like)
- DCC (DCC netrin 1 receptor)
- DENND2C (DENN domain containing 2C)
- DHX9 (DExH-box helicase 9)
- DUSP7 (dual specificity phosphatase 7)
- ELAVL2 (ELAV like RNA binding protein 2)
- ENC1 (ectodermal-neural cortex 1)
- EPC1 (enhancer of polycomb 1)
- ERN1 (endoplasmic reticulum to nucleus signaling 1)
- FADS2 (fatty acid desaturase 2)
- FGF1 (fibroblast growth factor 1)
- FIP1L1 (factor interacting with PAPOLA and CPSF1)
- FMR1 (fragile X messenger ribonucleoprotein 1)
- FRAT2 (FRAT regulator of Wnt signaling pathway 2)
- FXR2 (FMR1 autosomal homolog 2)
- FZD5 (frizzled class receptor 5)
- FZD7 (frizzled class receptor 7)
- GINS3 (GINS complex subunit 3)
- GLIS3 (GLIS family zinc finger 3)
- GNAI1 (G protein subunit alpha i1)
- GPT2 (glutamic--pyruvic transaminase 2)
- H2AJ (H2A.J histone)
- HEXIM1 (HEXIM P-TEFb complex subunit 1)
- HIC2 (HIC ZBTB transcriptional repressor 2)
- HIRA (histone cell cycle regulator)
- HS6ST2 (heparan sulfate 6-O-sulfotransferase 2)
- HSD17B11 (hydroxysteroid 17-beta dehydrogenase 11)
- HSD17B12 (hydroxysteroid 17-beta dehydrogenase 12)
- ICMT (isoprenylcysteine carboxyl methyltransferase)
- IGFBP3 (insulin like growth factor binding protein 3)
- INSIG1 (insulin induced gene 1)
- JAK2 (Janus kinase 2)
- KCNN2 (potassium calcium-activated channel subfamily N member 2)
- LEF1 (lymphoid enhancer binding factor 1)
- LENG1 (leukocyte receptor cluster member 1)
- LENG8 (leukocyte receptor cluster member 8)
- LIMA1 (LIM domain and actin binding 1)
- LRBA (LPS responsive beige-like anchor protein)
- LRIG1 (leucine rich repeats and immunoglobulin like domains 1)
- MAPKBP1 (mitogen-activated protein kinase binding protein 1)
- MCC (MCC regulator of Wnt signaling pathway)
- MEIS2 (Meis homeobox 2)
- MEPCE (methylphosphate capping enzyme)
- MLLT10 (MLLT10 histone lysine methyltransferase DOT1L cofactor)
- MLLT3 (MLLT3 super elongation complex subunit)
- MND1 (meiotic nuclear divisions 1)
- MYCN (MYCN proto-oncogene, bHLH transcription factor)
- MYH9 (myosin heavy chain 9)
- MYO10 (myosin X)
- NCOA2 (nuclear receptor coactivator 2)
- NDRG4 (NDRG family member 4)
- NEFL (neurofilament light chain)
- NEUROG2 (neurogenin 2)
- NFAT5 (nuclear factor of activated T cells 5)
- NFE2L2 (NFE2 like bZIP transcription factor 2)
- NFIX (nuclear factor I X)
- NPR3 (natriuretic peptide receptor 3)
- NR2F2 (nuclear receptor subfamily 2 group F member 2)
- NR4A2 (nuclear receptor subfamily 4 group A member 2)
- NR6A1 (nuclear receptor subfamily 6 group A member 1)
- NRARP (NOTCH regulated ankyrin repeat protein)
- OGA (O-GlcNAcase)
- PBX3 (PBX homeobox 3)
- PCDH8 (protocadherin 8)
- PDCL (phosducin like)
- PEG3 (paternally expressed 3)
- PHF20 (PHD finger protein 20)
- PHF21A (PHD finger protein 21A)
- PIK3CD (phosphatidylinositol-4,5-bisphosphate 3-kinase catalytic subunit delta)
- PIK3R1 (phosphoinositide-3-kinase regulatory subunit 1)
- PKD2 (polycystin 2, transient receptor potential cation channel)
- PLAGL1 (PLAG1 like zinc finger 1)
- PLEKHA3 (pleckstrin homology domain containing A3)
- PLEKHA7 (pleckstrin homology domain containing A7)
- PPP4R3A (protein phosphatase 4 regulatory subunit 3A)
- PREP (prolyl endopeptidase)
- PRKN (parkin RBR E3 ubiquitin protein ligase)
- PTGER3 (prostaglandin E receptor 3)
- RAB27A (RAB27A, member RAS oncogene family)
- RAI14 (retinoic acid induced 14)
- RFX2 (regulatory factor X2)
- ROBO1 (roundabout guidance receptor 1)
- SCAMP1 (secretory carrier membrane protein 1)
- SESN1 (sestrin 1)
- SESN2 (sestrin 2)
- SESN3 (sestrin 3)
- SETD5 (SET domain containing 5)
- SKP2 (S-phase kinase associated protein 2)
- SLC20A2 (solute carrier family 20 member 2)
- SLC25A33 (solute carrier family 25 member 33)
- SLC39A6 (solute carrier family 39 member 6)
- SLC43A2 (solute carrier family 43 member 2)
- SNX11 (sorting nexin 11)
- SOX11 (SRY-box transcription factor 11)
- SPOP (speckle type BTB/POZ protein)
- SPRY4 (sprouty RTK signaling antagonist 4)
- STMN1 (stathmin 1)
- TACR3 (tachykinin receptor 3)
- TCF15 (transcription factor 15)
- TERF2IP (TERF2 interacting protein)
- TGIF1 (TGFB induced factor homeobox 1)
- THAP11 (THAP domain containing 11)
- TNFRSF19 (TNF receptor superfamily member 19)
- TNPO3 (transportin 3)
- TOB2 (transducer of ERBB2, 2)
- TRIM25 (tripartite motif containing 25)
- TUFM (Tu translation elongation factor, mitochondrial)
- UBE2W (ubiquitin conjugating enzyme E2 W)
- USPL1 (ubiquitin specific peptidase like 1)
- VGF (VGF nerve growth factor inducible)
- ZFP36L1 (ZFP36 like 1 zinc finger CCCH-type)
- ZFP36L2 (ZFP36 like 2 zinc finger CCCH-type)
- ZIC2 (Zic family zinc finger 2)

Gene set: PMC3564263-msb201265-s14.xls-Oct4 Up-QDPR
Study: PMC3564263
